Organism: Arabidopsis thaliana
Source: Gene Ontology annotations
Aspect: biological process
Evidence codes: IBA biological aspect of ancestor; IDA direct assay; IEA electronic annotation; IGI genetic interaction; IPI physical interaction

Genes annotated directly (8):
- AT1G47485 (carboxy-terminally encoded peptide protein): involved in, IDA (part of root development) PMID:18315543
- AT3G01300 (Protein kinase superfamily protein): involved in, IGI with CLE45, BAM3 PMID:34935965
- AT3G28690 (Protein kinase superfamily protein): involved in, IGI with CLE45, BAM3 PMID:34935965
- AT5G15080 (Protein kinase superfamily protein): involved in, IGI with CLE45, BAM3 PMID:34935965
- AT5G45840 (Leucine-rich repeat protein kinase family protein): acts upstream of or within, IGI with AT4G08850, AT4G28650, LURE1.2 PMID:26863186 | involved in, IBA
- AT5G59660 (Leucine-rich repeat protein kinase family protein): involved in, IDA PMID:40972389
- CLV3 (CLAVATA3): involved in, IDA (part of meristem development) PMID:16603652; IBA
- WAK1 (cell wall-associated kinase): acts upstream of or within, IPI with GRP-3 PMID:11335717 | involved in, IEA; IBA

Genes annotated directly: involved in, IEA; IBA (32):
WAKL6 WAKL10 WAKL3 AT1G65250 AT3G57700 AT3G57710 AT3G25490 WAK4 AT3G57730 WAKL4 AT3G57770 AT4G31110 AT3G57740 AT4G31100 WAK5 RFO1 AT1G67470 AT1G69730 AT1G17910 AT3G57720 WAK2 WAKL2 AT3G57760 AT3G57750 AT1G19390
AT3G52530 AT1G16260 WAKL1 AT3G57640 WAKL5 WAK3 AT1G65190

Genes annotated directly: involved in, IEA (13):
ADR1-L2, ARO1, ARO2, ARO3, ARO4, AT1G21245, AT1G22720, GCR1, MCA1, MCA2, PUB12, PUB13, PUB15

Genes annotated directly: involved in, IBA (7):
AT1G69910, AT2G23450, AT2G46850, AT3G53840, AT5G02070, AT5G66790, MRH1

Further genes annotated to more specific terms (143):
- AIF1 (AtBS1(activation-tagged BRI1 suppressor 1)-interacting factor 1)
- AT1G10110 (F-box family protein)
- AT1G15530 (Concanavalin A-like lectin protein kinase family protein)
- AT1G24420 (HXXXD-type acyl-transferase family protein)
- AT1G24650 (Leucine-rich repeat protein kinase family protein)
- AT1G67160 (F-box/kelch-repeat protein, putative (DUF295))
- AT1G70110 (Concanavalin A-like lectin protein kinase family protein)
- AT1G70130 (Concanavalin A-like lectin protein kinase family protein)
- AT2G01820 (Leucine-rich repeat protein kinase family protein)
- AT2G17160 (Interleukin-1 receptor-associated kinase 4 protein)
- AT2G17170 (Protein kinase superfamily protein)
- AT2G23950 (Leucine-rich repeat protein kinase family protein)
- AT2G29220 (Concanavalin A-like lectin protein kinase family protein)
- AT2G29250 (Concanavalin A-like lectin protein kinase family protein)
- AT2G42080 (Chaperone DnaJ-domain superfamily protein)
- AT2G43690 (Concanavalin A-like lectin protein kinase family protein)
- AT2G43700 (Concanavalin A-like lectin protein kinase family protein)
- AT2G45180 (Bifunctional inhibitor/lipid-transfer protein/seed storage 2S albumin superfamily protein)
- AT3G03730 (F-box/kelch-repeat protein, putative (DUF295))
- AT3G08870 (Concanavalin A-like lectin protein kinase family protein)
- AT3G13898 (EPIDERMAL PATTERNING FACTOR-like protein)
- AT3G23750 (Leucine-rich repeat protein kinase family protein)
- AT3G26040 (HXXXD-type acyl-transferase family protein)
- AT3G30280 (HXXXD-type acyl-transferase family protein)
- AT3G45330 (Concanavalin A-like lectin protein kinase family protein)
- AT3G45390 (LOW protein: L-type lectin-domain receptor kinase-like protein)
- AT3G45410 (Concanavalin A-like lectin protein kinase family protein)
- AT3G45420 (Concanavalin A-like lectin protein kinase family protein)
- AT3G45430 (Concanavalin A-like lectin protein kinase family protein)
- AT3G45440 (Concanavalin A-like lectin protein kinase family protein)
- AT3G46760 (Protein kinase superfamily protein)
- AT3G53810 (Concanavalin A-like lectin protein kinase family protein)
- AT3G55550 (Concanavalin A-like lectin protein kinase family protein)
- AT3G59730 (Concanavalin A-like lectin protein kinase family protein)
- AT3G59740 (Concanavalin A-like lectin protein kinase family protein)
- AT3G59750 (Concanavalin A-like lectin protein kinase family protein)
- AT4G02410 (Concanavalin A-like lectin protein kinase family protein)
- AT4G02420 (Concanavalin A-like lectin protein kinase family protein)
- AT4G04960 (Concanavalin A-like lectin protein kinase family protein)
- AT4G11845 (Interleukin-1 receptor-associated kinase 4 protein)
- AT4G12810 (F-box family protein)
- AT4G12820 (F-box/kelch-repeat protein, putative (DUF295))
- AT4G15390 (HXXXD-type acyl-transferase family protein)
- AT4G28350 (Concanavalin A-like lectin protein kinase family protein)
- AT4G29050 (Concanavalin A-like lectin protein kinase family protein)
- AT4G30410 (sequence-specific DNA binding transcription factor)
- AT5G10290 (leucine-rich repeat transmembrane protein kinase family protein)
- AT5G10310 (EPIDERMAL PATTERNING FACTOR-like protein)
- AT5G23970 (HXXXD-type acyl-transferase family protein)
- AT5G47950 (HXXXD-type acyl-transferase family protein)
- AT5G47980 (HXXXD-type acyl-transferase family protein)
- AT5G49760 (Leucine-rich repeat protein kinase family protein)
- AT5G49770 (Leucine-rich repeat protein kinase family protein)
- AT5G59260 (Concanavalin A-like lectin protein kinase family protein)
- AT5G59270 (Concanavalin A-like lectin protein kinase family protein)
- AT5G60270 (Concanavalin A-like lectin protein kinase family protein)
- AT5G60280 (Concanavalin A-like lectin protein kinase family protein)
- AT5G60310 (Concanavalin A-like lectin protein kinase family protein)
- AT5G60320 (Concanavalin A-like lectin protein kinase family protein)
- AT5G63710 (Leucine-rich repeat protein kinase family protein)
- AT5G65240 (Leucine-rich repeat protein kinase family protein)
- BAK1 (BRI1-associated receptor kinase)
- BEH1 (BES1/BZR1 homolog 1)
- BEH2 (BES1/BZR1 homolog 2)
- BEH3 (BES1/BZR1 homolog 3)
- BEH4 (BES1/BZR1 homolog 4)
- BES1 (Brassinosteroid signaling positive regulator (BZR1) family protein)
- BIA1 (HXXXD-type acyl-transferase family protein)
- BIL4 (Bax inhibitor-1 family protein)
- BIM1 (basic helix-loop-helix (bHLH) DNA-binding superfamily protein)
- BIN2 (Protein kinase superfamily protein)
- BNQ2 (BANQUO 2)
- BNQ3 (BANQUO 3)
- BPG2 (P-loop containing nucleoside triphosphate hydrolases superfamily protein)
- BRH1 (brassinosteroid-responsive RING-H2)
- BRI1 (Leucine-rich receptor-like protein kinase family protein)
- BRL2 (BRI1-like 2)
- BRS1 (alpha/beta-Hydrolases superfamily protein)
- BS1 (activation-tagged BRI1(brassinosteroid-insensitive 1)-suppressor 1)
- BSK1 (BR-signaling kinase 1)
- BSK10 (kinase with tetratricopeptide repeat domain-containing protein)
- BSK11 (kinase with tetratricopeptide repeat domain-containing protein)
- BSK2 (BR-signaling kinase 2)
- BSK3 (BR-signaling kinase 3)
- BSK4 (kinase with tetratricopeptide repeat domain-containing protein)
- BSK5 (kinase with tetratricopeptide repeat domain-containing protein)
- BSK6 (kinase with tetratricopeptide repeat domain-containing protein)
- BSK7 (kinase with tetratricopeptide repeat domain-containing protein)
- BSK8 (kinase with tetratricopeptide repeat domain-containing protein)
- BSK9 (kinase with tetratricopeptide repeat domain-containing protein)
- BSL1 (BRI1 suppressor 1 (BSU1)-like 1)
- BSL2 (BRI1 suppressor 1 (BSU1)-like 2)
- BSL3 (BRI1 suppressor 1 (BSU1)-like 3)
- BSU1 (Serine/threonine protein phosphatase family protein)
- BZR1 (Brassinosteroid signaling positive regulator (BZR1) family protein)
- CERK1 (chitin elicitor receptor kinase 1)
- EXO (Phosphate-responsive 1 family protein)
- FLS2
- GF14 PHI (GF14 protein phi chain)
- GRF10 (general regulatory factor 10)
- GRF2
- GRF6
- GRF8
- GSK1 (GSK3/SHAGGY-like protein kinase 1)
- HLECRK (lectin-receptor kinase)
- IWS1 (Transcription elongation factor (TFIIS) family protein)
- IWS2 (Transcription elongation factor (TFIIS) family protein)
- KDR (basic helix-loop-helix (bHLH) DNA-binding superfamily protein)
- LecRK-I.9 (Concanavalin A-like lectin protein kinase family protein)
- LECRKA4.1 (lectin receptor kinase a4.1)
- LECRKA4.2 (lectin receptor kinase a4.1)
- LECRKA4.3 (lectin receptor kinase a4.3)
- LYK3 (protein kinase family protein / peptidoglycan-binding LysM domain-containing protein)
- NIK1 (NSP-interacting kinase 1)
- NIK2 (NSP-interacting kinase 2)
- NIK3 (NSP-interacting kinase 3)
- OPS (LOW protein: UPF0503-like protein, putative (DUF740))
- P1R1 (transcription factor)
- PR5K (PR5-like receptor kinase)
- PRE1 (basic helix-loop-helix (bHLH) DNA-binding family protein)
- PRE5 (basic helix-loop-helix (bHLH) DNA-binding family protein)
- RK2 (receptor kinase 2)
- RK3 (receptor kinase 3)
- RLK
- ROC1 (rotamase CYP 1)
- RPS2
- RPS5 (Disease resistance protein (CC-NBS-LRR class) family)
- SARK (Leucine-rich repeat protein kinase family protein)
- scpl22 (serine carboxypeptidase-like 22)
- scpl23 (serine carboxypeptidase-like 23)
- SD1-29 (S-domain-1 29)
- SERK1 (somatic embryogenesis receptor-like kinase 1)
- SERK2 (somatic embryogenesis receptor-like kinase 2)
- SERK4 (somatic embryogenesis receptor-like kinase 4)
- SERK5 (somatic embryogenesis receptor-like kinase 5)
- SKdZeta (SHAGGY-related protein kinase dZeta)
- SOBIR1 (Leucine-rich repeat protein kinase family protein)
- SSP (kinase with tetratricopeptide repeat domain-containing protein)
- TMK1 (transmembrane kinase 1)
- TTL
- TTL3 (tetratricopetide-repeat thioredoxin-like 3)
- VIK (VH1-interacting kinase)
- YUC8 (Flavin-binding monooxygenase family protein)

GO term: cell surface receptor signaling pathway
The series of molecular signals initiated by an extracellular ligand binding to a receptor located on the cell surface. The pathway ends with regulation of a downstream cellular process, e.g. transcription.
Identifier: GO:0007166
Synonyms: cell surface receptor linked signal transduction; cell surface receptor linked signaling pathway; cell surface receptor linked signalling pathway
Parent terms: is a signal transduction
Child terms with annotated genes: immune response-regulating cell surface receptor signaling pathway (6); enzyme-linked receptor protein signaling pathway (61); brassinosteroid mediated signaling pathway (82); lipopolysaccharide-mediated signaling pathway (4); purinergic nucleotide receptor signaling pathway (1)
